# Loss of proteins required for interphase microtubule organization from the centrosome

Organism: Homo sapiens
Source: miEAA, miRPathDB Reactome mature

microRNAs (6):
hsa-miR-16-5p hsa-miR-193b-3p hsa-miR-200c-5p hsa-miR-222-3p hsa-miR-378a-3p hsa-miR-550a-3p
